Disease: Huntington Disease, Late Onset
Species: Homo sapiens
Database: DisGeNET, curated associations
UMLS: C0393574
Class: Disease or Syndrome

Associated genes (12):
- CNR1 (cannabinoid receptor 1): score 0.30; CTD; 1 papers
- RCAN1 (regulator of calcineurin 1): score 0.30; CTD; 1 papers
- SLC29A1 (solute carrier family 29 member 1 (Augustine blood group)): score 0.30; CTD; 1 papers
- FAAH (fatty acid amide hydrolase): score 0.30; CTD; 1 papers
- GDNF (glial cell derived neurotrophic factor): score 0.30; CTD; 1 papers
- HTT (huntingtin): score 0.30; CTD; 11 papers
- MAOA (monoamine oxidase A): score 0.30; CTD; 1 papers
- MAOB (monoamine oxidase B): score 0.30; CTD; 1 papers
- OGG1 (8-oxoguanine DNA glycosylase): score 0.30; CTD; 1 papers
- AIFM1 (apoptosis inducing factor mitochondria associated 1): score 0.30; CTD; 1 papers
- IP6K2 (inositol hexakisphosphate kinase 2): score 0.30; CTD; 1 papers
- DIABLO (diablo IAP-binding mitochondrial protein): score 0.30; CTD; 1 papers
